Organism: Homo sapiens
Source: Rat Genome Database disease ontology annotations
Evidence codes: IAGP association of genotype and phenotype

Genes annotated directly (11):
- CACNA1S (calcium voltage-gated channel subunit alpha1 S): IAGP from ClinVar PMID:25741868
- COL4A1 (collagen type IV alpha 1 chain): IAGP from ClinVar PMID:23225343
- KCNC3 (potassium voltage-gated channel subfamily C member 3): IAGP from ClinVar PMID:16501573
- GNAS (GNAS complex locus): IAGP from ClinVar PMID:11784876
- SPG7 (SPG7 matrix AAA peptidase subunit, paraplegin): IAGP from ClinVar PMID:25741868
- GRID2 (glutamate ionotropic receptor delta type subunit 2): IAGP from ClinVar PMID:25741868
- AFG3L2 (AFG3 like matrix AAA peptidase subunit 2): IAGP from ClinVar PMID:20725928
- SCN8A (sodium voltage-gated channel alpha subunit 8): IAGP from ClinVar PMID:25741868
- RNASEH1 (ribonuclease H1): IAGP from ClinVar PMID:25741868
- POLG (DNA polymerase gamma, catalytic subunit): IAGP from ClinVar PMID:12210792
- KCNA1 (potassium voltage-gated channel subfamily A member 1): IAGP from ClinVar PMID:28492532

Genes annotated directly: IAGP from ClinVar (4):
ELOVL4, IFT140, MT-CO1, PMPCB

Disease: Diplopia
A visual symptom in which a single object is perceived by the visual cortex as two objects rather than one. Disorders associated with this condition include REFRACTIVE ERRORS; STRABISMUS; OCULOMOTOR NERVE DISEASES; TROCHLEAR NERVE DISEASES; ABDUCENS NERVE DISEASES; and diseases of the BRAIN STEM and OCCIPITAL LOBE.
Identifier: DOID:9003286
Synonyms: Cortical Diplopia; cortical diplopias; Diplopias; Double Vision; Horizontal Diplopia; Horizontal Diplopias
Parent terms: is a Vision Disorders
